Organism: Candida dubliniensis CD36
Source: Gene Ontology annotations
Aspect: biological process
Evidence codes: IEA electronic annotation

Genes annotated directly: acts upstream of or within, IEA (8):
SOD3, SOD5, CD36_54160, CD36_81730, CCS1, SOD4, SOD6, SOD2

Further genes annotated to more specific terms (1):
TRR1

GO term: superoxide metabolic process
The chemical reactions and pathways involving superoxide, the superoxide anion O2- (superoxide free radical), or any compound containing this species.
Identifier: GO:0006801
Synonyms: oxygen free radical metabolic process; oxygen free radical metabolism; superoxide free radical metabolic process; superoxide free radical metabolism; superoxide metabolism
Parent terms: is a reactive oxygen species metabolic process
Child terms with annotated genes: removal of superoxide radicals (3)
